HSF4 (heat shock transcription factor 4)
Homo sapiens, ChEA3 tissue library, lymphatic

Content: genes co-expressed with the factor in samples of this tissue

Co-expressed genes (300):
MAFK, RASD1, CYP2C9, GRB14, RP11-704M14.2, MTND4P20, NOL3, RP11-5A19.5, CYP2C8, FBXL21P, OAT, TMEM184A, ARL14, UCN, GPT2, CTD-2108O9.4, MYRF, RP11-400G3.5, NRBP2, SLC25A18, KNDC1, INHA, FOXQ1, NOXA1, F10,
TM4SF4, ANO8, RP11-290P14.2, BDKRB1, ARSL, DIP2C-AS1, SLC12A7, ANKRD24, GHRHR, FST, SDCBP2, NAT2, IDUA, HSD17B3, SLC7A2, CALML6, DPM3, GRAMD4, DECR2, QTRT1, MUC13, PIERCE1, GARIN1A, SLC17A9, ITPKA,
GCKR, CREB3L1, CDA, AKR7A3, RP5-966M1.6, TCN1, SLC26A9, GNPTG, SLC6A3, CACNA1H, IGFALS, EPS8L3, MOGAT1, CLDN9, ASPHD1, DRC4, ADSS1, AKR7L, DOK4, NGEF, PRKACA, MCRIP2, HPN, MATCAP1, MTND4P19,
MUC5B, S100P, PAEP, PAK3, SHC2, UBALD1, ECI1, ACSS3, RAB40C, CTB-96E2.2, FTH1P19, CEBPB, CAMSAP3, IRX3, ZDHHC11, KYAT1, BTBD16, PIGQ, RIDA, MATN4, AGT, LCAT, ABCC2, POR, DACT2,
KAAG1, HHATL, CYP2C18, LYPD1, LRRC26, OR10J6P, SALL1, GUCA2B, CHST8, RAB17, AC112229.1, MMP15, TMEM150A, MSRB1, MROH6, ERLN, CDH17, VPS9D1, MT1P1, SHROOM1, GS1-21A4.2, ATOH7, TGFBR3L, CPS1, NME4,
KIFC3, FAM20C, ATP5F1D, KRTCAP2, PPARGC1A, MST1, ATP1B1, SLC16A14, REEP6, UGT1A10, SNORC, ITIH4, CFAP144P1, CA5A, DCDC2, DEFB1, SMUG1P1, MST1L, SLC33A2, ANGPTL4, AKR1C2, ASGR2, VXN, HAL, TFF1,
DRC8, SDS, SPIRE2, ABCC6, MUC5AC, PRR22, CRACR2B, ASL, GLI4, MTMR9LP, PCK1, CYP4F12, MRPL41, CYP2AB1P, DNER, MLXIPL, HSD17B2, EME2, PRLH, TPPP, DGCR6, OPN3, ECHDC2, DVL1, BCL3,
HGD, NECAB3, AC007881.4, TAFA5, RP11-618I10.2, GREM2, A1CF, COMTD1, CA9, CHRD, ZNF579, ENTPD8, ZNF703, NAGS, TMEM161A, UNC5D, ABCC6P1, KCNJ16, PILRB, RP11-132A1.6, KRT7, USH1C, STX10, KIFC2, LAD1,
F5, AC018638.1, INSL4, CTD-3030D20.1, IFT43, ASGR1, RFNG, ABHD8, TPSG1, WFIKKN1, PNKD, PRDX6, SLC67A1, FBXL6, AC007325.4, SCX, FBXL8, SOX21, PLIN5, ASS1, TRIM15, FNDC4, PAH, PAM16, CHCHD10,
DNAAF1, EPS8L2, IER5L, SLC6A13, SERHL2, CRCP, POU5F1, GTPBP3, SLC47A1P1, TMEM208, PRSS50, MICALL2, CCNO, CTH, FAM174C, SLC25A23, SMOC1, MOCOS, TAT, HHIPL2, ASPG, ADAMTS10, ANTKMT, RBP4, RTL8A,
FGB, PPP1R16A, TMEM198, GK, DUS1L, TCIM, APOE, GCH1, ANKRD53, ACTMAP, RP11-70K10.2, DCXR, CDK10, FOXA2, MGST1, NAPRT, RP13-347D8.1, APCS, RP3-431P23.2, ASPSCR1, MRPL55, ZNHIT1, COX5BP2, ADHFE1, ACADVL,
GOT1, C10orf90, POLR2C, SLC67A1-AS, STPG3, MYL5, TMEM151A, GATA4, PLXNB1, NAXD, GPT, CATSPERB, TJP3, NAPA, PDE1C, UGT2A3, FAM167B, LDHD, MRPL42P4, HNF1A, ZFTRAF1, TEKT4P2, PHPT1, MT1X, AC145212.2
